Organism: Homo sapiens
Source: RegNetwork

Targets (1):
- FOXA2 (forkhead box A2)

Regulator: EN2 (engrailed homeobox 2)
